Organism: Homo sapiens
Source: DSigDB
Evidence: PubChem bioassay activity

Targets (8):
- HTR2C (5-hydroxytryptamine receptor 2C)
- HTR1B (5-hydroxytryptamine receptor 1B)
- HTR1E (5-hydroxytryptamine receptor 1E)
- HTR1A (5-hydroxytryptamine receptor 1A)
- HTR1D (5-hydroxytryptamine receptor 1D)
- HTR2A (5-hydroxytryptamine receptor 2A)
- HTR6 (5-hydroxytryptamine receptor 6)
- HTR7 (5-hydroxytryptamine receptor 7)

Compound: zotepine
